# glutamate receptor activity (GO:0008066)

Organism: Caenorhabditis elegans
Source: WormEnrichr library GO Molecular Function AutoRIF
Set type: genes linked to the term through PubMed papers that mention both

Genes (54):
- usp-46 (Ubiquitin carboxyl-terminal hydrolase 46)
- rme-8 (J domain-containing protein)
- nmr-1 (LITAF domain-containing protein)
- cdk-5 (Cyclin-dependent-like kinase 5)
- magi-1 (Guanylate kinase;Membrane-associated guanylate kinase, WW and PDZ domain-containing protein 2;PDZ domain-containing protein)
- glc-1 (Glutamate-gated chloride channel alpha)
- add-1 (Adducin-related protein 1;Class II aldolase/adducin N-terminal domain-containing protein)
- wdr-20 (WD repeat-containing protein 20 homolog;WD_REPEATS_REGION domain-containing protein)
- cul-1 (Cullin-1)
- puf-9 (PUM-HD domain-containing protein)
- unc-25 (Glutamate decarboxylase;Glutamate decarboxylase 1)
- casy-1 (Calsyntenin C-terminal domain-containing protein;Secreted calsyntenin-1)
- snx-1 (PX domain-containing protein)
- unc-7 (Innexin;Innexin unc-7)
- unc-3 (Transcription factor unc-3)
- hsp-70 (Heat shock protein 70)
- avr-14 (Ig-like domain-containing protein;Neurotransmitter-gated ion-channel ligand-binding domain-containing protein)
- dop-2 (Dopamine receptor 2)
- mgl-3 (G-protein coupled receptors family 3 profile domain-containing protein)
- cand-1 (Cullin-associated NEDD8-dissociated protein 1)
- glc-2 (Glutamate-gated chloride channel subunit beta)
- ptp-1 (Tyrosine-protein phosphatase 1)
- unc-43 (Calcium/calmodulin-dependent protein kinase II association-domain domain-containing protein;Calcium/calmodulin-dependent protein kinase type II)
- glr-1 (Glutamate receptor 1)
- lin-10 (Protein lin-10)
- acr-2 (Acetylcholine receptor subunit beta-type acr-2)
- npr-9 (Galanin-like G-protein coupled receptor npr-9)
- gar-3 (Muscarinic acetylcholine receptor gar-3)
- vps-35 (Vacuolar protein sorting-associated protein 35)
- cul-2 (Cullin-2)
- swip-10 (Metallo-beta-lactamase domain-containing protein 1)
- wdr-48 (WD repeat-containing protein 48 homolog)
- mpz-1 (PDZ domain-containing protein)
- glt-3 (Putative sodium-dependent excitatory amino acid transporter glt-3)
- rab-6.2 (Ras-related protein rab-6.2)
- glc-3 (Ig-like domain-containing protein)
- cul-4 (Cullin-4)
- ned-8 (Ubiquitin-like protein NEDD8)
- dnj-17 (DnaJ homolog subfamily C member 21)
- mgl-2 (G-protein coupled receptors family 3 profile domain-containing protein)
- glr-2 (Glutamate receptor 2)
- lin-23 (F-box domain-containing protein;F-box/WD repeat-containing protein lin-23)
- mgl-1 (G-protein coupled receptors family 3 profile domain-containing protein;putative metabotropic glutamate receptor mgl-1)
- ckk-1 (Calcium/calmodulin-dependent protein kinase kinase)
- nrfl-1 (Na(+)/H(+) exchange regulatory cofactor-like protein nrfl-1)
- vglu-2 (Major facilitator superfamily (MFS) profile domain-containing protein)
- cmk-1 (Calcium/calmodulin-dependent protein kinase type 1)
- gtl-1 (TRPM SLOG domain-containing protein)
- crh-1 (CREB homolog crh-1)
- egl-9 (Hypoxia-inducible factor prolyl hydroxylase)
- unc-11 (Phosphatidylinositol-binding clathrin assembly protein unc-11)
- eat-4 (Major facilitator superfamily (MFS) profile domain-containing protein;putative vesicular glutamate transporter eat-4)
- alfa-1 (ALS/FTD Associated gene homolog)
- F44E2.3 (uncharacterized protein)
